Relations of Homo sapiens PIGY in curated interaction databases, through Pathway Commons

PIGY interacts with ABCB4 (IntAct/BioGRID) [PMID 21988832]; ERG28 (IntAct/BioGRID) [PMID 32296183]; FBXO7 (BioGRID) [PMID 27503909]; PIGA (IntAct/HPRD) [PMID 16162815]; RCC1L (BioGRID) [PMID 33961781]; TMEM72 (IntAct/BioGRID) [PMID 32296183].
PIGY is in a complex with DPM2 (IntAct) [PMID 10944123, 14681455, 16162815, 32156170]; PIGA (IntAct) [PMID 10944123, 14681455, 16162815, 32156170]; PIGC (IntAct) [PMID 10944123, 14681455, 16162815, 32156170]; PIGH (IntAct) [PMID 10944123, 14681455, 16162815, 32156170]; PIGP (IntAct) [PMID 10944123, 14681455, 16162815, 32156170]; PIGQ (IntAct) [PMID 10944123, 14681455, 16162815, 32156170].